Organism: Homo sapiens
Source: Human Protein Atlas

Genes (289):
- ABLIM1: (immune cell enhanced, 139.3 nTPM)
- ADIRF: (immune cell enhanced, 2.6 nTPM)
- ADTRP (androgen dependent TFPI regulating protein): (immune cell enhanced, 14.8 nTPM)
- AK5: (immune cell enhanced, 16.4 nTPM)
- AMIGO1: (immune cell enhanced, 2.3 nTPM)
- ANKRD55: (group enriched, 19.9 nTPM)
- ANXA2R: (group enriched, 96.6 nTPM)
- APBA2: (immune cell enhanced, 4.5 nTPM)
- APBB1: (immune cell enhanced, 85.7 nTPM)
- BAG3: (immune cell enhanced, 4.1 nTPM)
- BCL11B: (group enriched, 4.6 nTPM)
- BEX3: (immune cell enhanced, 151.3 nTPM)
- BEX5: (group enriched, 16.5 nTPM)
- BIN1: (group enriched, 177.5 nTPM)
- C20orf204: (group enriched, 5.9 nTPM)
- CA6: (group enriched, 5.7 nTPM)
- CAMK4: (group enriched, 33.2 nTPM)
- CCDC57: (group enriched, 3.0 nTPM)
- CCR7: (immune cell enhanced, 4611.8 nTPM)
- CD2 (CD2 molecule): (group enriched, 317.2 nTPM)
- CD226: (group enriched, 15.8 nTPM)
- CD247: (group enriched, 227.8 nTPM)
- CD3D (CD3 delta subunit of T-cell receptor complex): (group enriched, 1071.7 nTPM)
- CD3E: (group enriched, 493.3 nTPM)
- CD3G: (group enriched, 192.7 nTPM)
- CD4: (group enriched, 128.5 nTPM)
- CD40LG: (group enriched, 76.3 nTPM)
- CD6: (group enriched, 34.5 nTPM)
- CD96: (group enriched, 68.8 nTPM)
- CELA1: (immune cell enhanced, 12.3 nTPM)
- CEP70: (group enriched, 4.0 nTPM)
- CFAP95: (group enriched, 1.2 nTPM)
- CHI3L2: (immune cell enhanced, 91.9 nTPM)
- CLDN5: (group enriched, 4.8 nTPM)
- CLEC2D: (group enriched, 193.2 nTPM)
- CNN3: (immune cell enhanced, 11.6 nTPM)
- CRB3: (immune cell enhanced, 9.2 nTPM)
- CRYGN: (immune cell enhanced, 1.1 nTPM)
- CYP2J2: (immune cell enhanced, 2.9 nTPM)
- DENND2D: (group enriched, 266.2 nTPM)
- DHRS3: (group enriched, 79.4 nTPM)
- DMTN: (group enriched, 1.5 nTPM)
- DNTT: (immune cell enhanced, 1.3 nTPM)
- DOCK9: (group enriched, 5.3 nTPM)
- DRC2: (group enriched, 4.6 nTPM)
- DSC1: (group enriched, 2.7 nTPM)
- ECRG4: (immune cell enhanced, 8.5 nTPM)
- EDAR: (group enriched, 7.5 nTPM)
- EFNA1: (group enriched, 11.5 nTPM)
- ENO2: (group enriched, 8.2 nTPM)
- ENSG00000289723: (group enriched, 19.3 nTPM)
- EPHA1: (group enriched, 3.8 nTPM)
- EPHA4 (EPH receptor A4): (group enriched, 1.0 nTPM)
- EPHX2: (group enriched, 107.0 nTPM)
- FAM153A: (immune cell enhanced, 2.5 nTPM)
- FAM171A1: (group enriched, 4.7 nTPM)
- FAM241B: (group enriched, 17.2 nTPM)
- FBLN7: (group enriched, 29.6 nTPM)
- FBXO15: (immune cell enhanced, 1.6 nTPM)
- FBXO32: (group enriched, 4.2 nTPM)
- FHIT: (immune cell enriched, 87.9 nTPM)
- FLT3LG: (group enriched, 170.1 nTPM)
- FXYD2: (group enriched, 5.1 nTPM)
- GAL3ST4: (group enriched, 15.0 nTPM)
- GATA3: (group enriched, 24.6 nTPM)
- GCK: (immune cell enhanced, 1.9 nTPM)
- GCOM1: (immune cell enhanced, 1.4 nTPM)
- GLB1L3: (group enriched, 2.4 nTPM)
- GPA33: (immune cell enhanced, 24.3 nTPM)
- GPC3: (immune cell enhanced, 1.9 nTPM)
- GPR146: (group enriched, 25.6 nTPM)
- GPRASP2: (immune cell enhanced, 1.6 nTPM)
- GPRC5B: (immune cell enhanced, 2.8 nTPM)
- GRAMD2B (GRAM domain containing 2B): (group enriched, 3.0 nTPM)
- GRAP2: (group enriched, 31.3 nTPM)
- GSTM3 (glutathione S-transferase mu 3): (immune cell enhanced, 2.4 nTPM)
- HAVCR1: (immune cell enhanced, 2.5 nTPM)
- HEMGN: (immune cell enhanced, 5.1 nTPM)
- HKDC1: (group enriched, 5.8 nTPM)
- HOOK1: (immune cell enhanced, 6.7 nTPM)
- HPCAL4: (immune cell enhanced, 2.6 nTPM)
- HYKK: (immune cell enhanced, 3.0 nTPM)
- IFITM1: (group enriched, 2949.8 nTPM)
- IL23A: (group enriched, 28.2 nTPM)
- IL6ST: (immune cell enhanced, 22.8 nTPM)
- IL7R: (group enriched, 180.0 nTPM)
- ITK: (group enriched, 77.6 nTPM)
- ITM2A: (group enriched, 217.2 nTPM)
- KCNA3: (group enriched, 5.0 nTPM)
- KRT2: (immune cell enhanced, 1.4 nTPM)
- KRT73: (group enriched, 8.9 nTPM)
- KRTCAP3: (group enriched, 6.6 nTPM)
- LAT: (group enriched, 276.3 nTPM)
- LBH: (group enriched, 140.7 nTPM)
- LCK: (group enriched, 1226.0 nTPM)
- LEF1: (immune cell enhanced, 143.0 nTPM)
- LIME1: (group enriched, 290.2 nTPM)
- LMO7: (immune cell enhanced, 13.6 nTPM)
- LOC728743: (group enriched, 6.0 nTPM)
- LRRN3: (group enriched, 32.6 nTPM)
- LY9: (group enriched, 110.0 nTPM)
- LYPD3: (immune cell enhanced, 5.5 nTPM)
- MAL: (group enriched, 294.2 nTPM)
- MAN1C1: (immune cell enhanced, 4.8 nTPM)
- MMP28: (group enriched, 6.3 nTPM)
- MT1F: (group enriched, 49.6 nTPM)
- MTUS1: (immune cell enhanced, 1.8 nTPM)
- MYZAP: (immune cell enhanced, 2.0 nTPM)
- NAP1L3: (immune cell enhanced, 4.1 nTPM)
- NELL2: (immune cell enhanced, 70.6 nTPM)
- NET1: (immune cell enhanced, 8.7 nTPM)
- NMT2: (group enriched, 21.8 nTPM)
- NOG: (group enriched, 73.0 nTPM)
- NUPR2 (nuclear protein 2, transcriptional regulator): (immune cell enhanced, 5.2 nTPM)
- OXNAD1: (immune cell enhanced, 81.2 nTPM)
- P3H4: (group enriched, 2.9 nTPM)
- PBX4: (group enriched, 1.2 nTPM)
- PCSK1N: (group enriched, 2.0 nTPM)
- PDE9A: (immune cell enhanced, 3.1 nTPM)
- PIK3IP1: (immune cell enhanced, 500.6 nTPM)
- PLCG1: (group enriched, 4.3 nTPM)
- PLEK2: (group enriched, 3.1 nTPM)
- PLEKHB1: (immune cell enhanced, 84.0 nTPM)
- PLLP: (group enriched, 14.5 nTPM)
- PRKCH: (group enriched, 107.8 nTPM)
- PRKCQ: (group enriched, 19.1 nTPM)
- PVRIG: (group enriched, 213.7 nTPM)
- RAB25: (immune cell enhanced, 1.2 nTPM)
- RASGRF2: (group enriched, 4.2 nTPM)
- RBM11: (immune cell enhanced, 1.2 nTPM)
- RCN3: (immune cell enhanced, 6.9 nTPM)
- RGCC (regulator of cell cycle): (immune cell enhanced, 160.9 nTPM)
- RGMB: (immune cell enhanced, 3.3 nTPM)
- RLN2: (group enriched, 4.0 nTPM)
- SARDH: (group enriched, 6.5 nTPM)
- SATB1: (immune cell enhanced, 104.8 nTPM)
- SCML1: (immune cell enhanced, 19.0 nTPM)
- SCML4: (group enriched, 69.2 nTPM)
- SEC14L2: (immune cell enhanced, 3.8 nTPM)
- SERPINE2: (group enriched, 13.0 nTPM)
- SH2D1A: (group enriched, 76.8 nTPM)
- SIT1: (group enriched, 171.4 nTPM)
- SLA2: (group enriched, 21.8 nTPM)
- SLC12A5: (immune cell enhanced, 2.4 nTPM)
- SLC16A10: (immune cell enhanced, 1.7 nTPM)
- SLC25A42: (group enriched, 1.0 nTPM)
- SLFN5: (group enriched, 37.6 nTPM)
- SMARCA1: (immune cell enhanced, 1.1 nTPM)
- SNPH: (immune cell enhanced, 1.0 nTPM)
- SPEF2: (group enriched, 2.1 nTPM)
- SPOCK2 (SPARC (osteonectin), cwcv and kazal like domains proteoglycan 2): (group enriched, 37.9 nTPM)
- SSTR3: (immune cell enhanced, 1.1 nTPM)
- ST6GALNAC1: (group enriched, 3.4 nTPM)
- SUGCT: (immune cell enhanced, 1.4 nTPM)
- SUSD4: (immune cell enhanced, 10.2 nTPM)
- TAFA1 (TAFA chemokine like family member 1): (group enriched, 4.1 nTPM)
- TCEA3: (immune cell enhanced, 13.7 nTPM)
- TCF7: (group enriched, 97.5 nTPM)
- THEMIS: (group enriched, 30.6 nTPM)
- TIMD4: (group enriched, 1.6 nTPM)
- TJP3: (group enriched, 3.3 nTPM)
- TMEM204: (immune cell enhanced, 157.0 nTPM)
- TMEM45B (transmembrane protein 45B): (group enriched, 3.6 nTPM)
- TMIE (transmembrane inner ear): (immune cell enhanced, 2.4 nTPM)
- TNFRSF25: (group enriched, 4.4 nTPM)
- TRABD2A (TraB domain containing 2A): (immune cell enhanced, 72.1 nTPM)
- TRAC: (group enriched, 2680.8 nTPM)
- TRAJ10: (group enriched, 141.4 nTPM)
- TRAJ13: (group enriched, 85.7 nTPM)
- TRAJ14: (group enriched, 6.2 nTPM)
- TRAJ16: (group enriched, 44.4 nTPM)
- TRAJ18: (group enriched, 96.6 nTPM)
- TRAJ20: (group enriched, 138.8 nTPM)
- TRAJ24: (group enriched, 49.4 nTPM)
- TRAJ25: (group enriched, 6.1 nTPM)
- TRAJ26 (T cell receptor alpha joining 26): (group enriched, 88.3 nTPM)
- TRAJ27: (group enriched, 107.9 nTPM)
- TRAJ29: (group enriched, 99.5 nTPM)
- TRAJ3: (group enriched, 186.8 nTPM)
- TRAJ30: (group enriched, 122.0 nTPM)
- TRAJ31: (group enriched, 121.7 nTPM)
- TRAJ32: (group enriched, 177.3 nTPM)
- TRAJ34: (group enriched, 119.1 nTPM)
- TRAJ35: (group enriched, 71.3 nTPM)
- TRAJ36: (group enriched, 64.3 nTPM)
- TRAJ37 (T cell receptor alpha joining 37): (group enriched, 141.0 nTPM)
- TRAJ38: (immune cell enhanced, 124.5 nTPM)
- TRAJ4: (group enriched, 175.8 nTPM)
- TRAJ40: (group enriched, 137.5 nTPM)
- TRAJ41: (group enriched, 96.4 nTPM)
- TRAJ42: (group enriched, 129.9 nTPM)
- TRAJ43: (group enriched, 196.4 nTPM)
- TRAJ44 (T cell receptor alpha joining 44): (group enriched, 161.4 nTPM)
- TRAJ45: (group enriched, 135.0 nTPM)
- TRAJ47: (group enriched, 76.6 nTPM)
- TRAJ48: (group enriched, 100.3 nTPM)
- TRAJ49: (group enriched, 200.8 nTPM)
- TRAJ5: (group enriched, 110.6 nTPM)
- TRAJ52: (immune cell enhanced, 128.3 nTPM)
- TRAJ53: (group enriched, 94.3 nTPM)
- TRAJ54: (group enriched, 186.7 nTPM)
- TRAJ56: (group enriched, 47.3 nTPM)
- TRAJ57: (group enriched, 92.3 nTPM)
- TRAJ58: (group enriched, 63.7 nTPM)
- TRAJ6: (group enriched, 138.4 nTPM)
- TRAJ61: (group enriched, 8.0 nTPM)
- TRAJ7: (group enriched, 54.9 nTPM)
- TRAJ9: (group enriched, 118.9 nTPM)
- TRAV1-1: (group enriched, 17.8 nTPM)
- TRAV10 (T cell receptor alpha variable 10): (group enriched, 42.7 nTPM)
- TRAV12-1: (group enriched, 139.2 nTPM)
- TRAV12-2: (group enriched, 90.7 nTPM)
- TRAV13-2: (group enriched, 102.2 nTPM)
- TRAV14DV4: (group enriched, 30.8 nTPM)
- TRAV16: (immune cell enhanced, 48.2 nTPM)
- TRAV17: (group enriched, 62.0 nTPM)
- TRAV18: (group enriched, 12.4 nTPM)
- TRAV19: (group enriched, 23.3 nTPM)
- TRAV20: (group enriched, 125.1 nTPM)
- TRAV21: (group enriched, 199.4 nTPM)
- TRAV23DV6 (T cell receptor alpha variable 23/delta variable 6): (immune cell enhanced, 85.9 nTPM)
- TRAV24: (group enriched, 22.5 nTPM)
- TRAV25: (group enriched, 32.8 nTPM)
- TRAV26-1: (immune cell enhanced, 39.8 nTPM)
- TRAV26-2: (group enriched, 51.1 nTPM)
- TRAV27: (group enriched, 60.6 nTPM)
- TRAV29DV5: (group enriched, 105.9 nTPM)
- TRAV3: (group enriched, 51.3 nTPM)
- TRAV30: (group enriched, 35.7 nTPM)
- TRAV34: (group enriched, 14.0 nTPM)
- TRAV36DV7 (T cell receptor alpha variable 36/delta variable 7): (group enriched, 37.7 nTPM)
- TRAV38-1 (T cell receptor alpha variable 38-1): (group enriched, 46.6 nTPM)
- TRAV38-2DV8: (group enriched, 153.3 nTPM)
- TRAV39: (group enriched, 35.9 nTPM)
- TRAV4: (group enriched, 77.4 nTPM)
- TRAV40: (group enriched, 4.8 nTPM)
- TRAV41: (immune cell enhanced, 74.4 nTPM)
- TRAV5: (group enriched, 40.1 nTPM)
- TRAV6: (group enriched, 26.4 nTPM)
- TRAV8-1: (group enriched, 37.8 nTPM)
- TRAV8-2: (group enriched, 143.8 nTPM)
- TRAV8-3: (immune cell enhanced, 138.8 nTPM)
- TRAV8-4: (group enriched, 155.2 nTPM)
- TRAV8-6 (T cell receptor alpha variable 8-6): (group enriched, 92.9 nTPM)
- TRAV9-2: (group enriched, 172.9 nTPM)
- TRBJ1-2: (group enriched, 468.4 nTPM)
- TRBJ1-5: (group enriched, 514.2 nTPM)
- TRBJ2-2: (group enriched, 389.5 nTPM)
- TRBJ2-2P: (group enriched, 517.8 nTPM)
- TRBJ2-3: (group enriched, 1108.3 nTPM)
- TRBJ2-7: (group enriched, 2400.3 nTPM)
- TRBV10-1: (group enriched, 6.2 nTPM)
- TRBV10-2: (group enriched, 10.4 nTPM)
- TRBV11-1: (group enriched, 15.7 nTPM)
- TRBV11-3: (group enriched, 11.7 nTPM)
- TRBV12-3 (T cell receptor beta variable 12-3): (group enriched, 32.7 nTPM)
- TRBV12-4: (group enriched, 39.8 nTPM)
- TRBV12-5 (T cell receptor beta variable 12-5): (group enriched, 8.3 nTPM)
- TRBV13: (group enriched, 11.5 nTPM)
- TRBV14: (group enriched, 21.6 nTPM)
- TRBV15: (group enriched, 18.9 nTPM)
- TRBV16: (group enriched, 2.3 nTPM)
- TRBV19: (group enriched, 71.3 nTPM)
- TRBV2: (group enriched, 71.8 nTPM)
- TRBV20OR9-2 (T cell receptor beta variable 20/OR9-2 (non-functional)): (group enriched, 9.1 nTPM)
- TRBV25-1: (group enriched, 12.4 nTPM)
- TRBV27: (group enriched, 48.4 nTPM)
- TRBV29-1 (T cell receptor beta variable 29-1): (group enriched, 138.4 nTPM)
- TRBV3-1: (group enriched, 71.8 nTPM)
- TRBV5-1: (immune cell enhanced, 212.3 nTPM)
- TRBV5-5: (group enriched, 38.8 nTPM)
- TRBV5-6: (group enriched, 36.0 nTPM)
- TRBV5-7: (immune cell enhanced, 1.1 nTPM)
- TRBV6-7: (immune cell enhanced, 1.9 nTPM)
- TRBV6-8: (immune cell enhanced, 1.1 nTPM)
- TRBV7-1: (immune cell enhanced, 1.8 nTPM)
- TRBV7-6 (T cell receptor beta variable 7-6): (group enriched, 62.2 nTPM)
- TRBV7-7: (group enriched, 7.6 nTPM)
- TRBV7-9: (group enriched, 67.6 nTPM)
- TRBV9: (group enriched, 14.9 nTPM)
- TSHZ2: (immune cell enhanced, 3.0 nTPM)
- TSPAN6: (immune cell enhanced, 2.1 nTPM)
- TXNRD3: (immune cell enhanced, 1.0 nTPM)
- UBASH3A: (group enriched, 32.3 nTPM)
- USP44: (immune cell enhanced, 6.1 nTPM)
- VSIG1: (immune cell enhanced, 12.0 nTPM)
- WNT7A: (group enriched, 1.6 nTPM)
- XKRX: (group enriched, 1.5 nTPM)
- ZAP70: (group enriched, 50.8 nTPM)

Gene class: Elevated expression in naive CD4 T-cell (blood cell)
